Organism: Xenopus laevis
Source: Xenbase phenotype annotations

Genes whose perturbation gives this phenotype (2):
- crim1.L (cysteine rich transmembrane BMP regulator 1 (chordin-like) L homeolog): morpholino injection PMID:22427856
- crim1.S (cysteine rich transmembrane BMP regulator 1 (chordin-like) S homeolog): morpholino injection PMID:22427856

Phenotype: absent anterior neural tube
Absence of anterior neural tube.
Identifier: XPO:0103238
Synonyms: missing anterior neural tube
